Organism: Homo sapiens
Source: ChEA3 tissue library, brain
Content: genes co-expressed with the factor in samples of this tissue

Co-expressed genes (300):
RP11-276H19.4, RP11-803B1.2, FYTTD1P1, RPSAP51, ENPP7P12, STEAP1B, RP11-428L21.2, EEF1GP7, RP11-178C3.6, WNT3, RP5-905H7.7, PCDHGB3, RP11-468E2.1, RP11-334E6.4, MTTP, SUMO2P14, TLE6, HMGB1P19, C22orf15, RPS16P5, CCDC154, CH17-164J11.1, CH507-236L23.2, CH507-338C24.2, ITM2BP1,
RP11-277I20.3, RP11-295B17.6, ENPP7P6, SP140, RPS6P16, PHETA2, CRYGEP, RP11-104C4.4, ACP4, RP11-271C24.3, MYO1A, RP11-535M15.2, PHYHD1, HDAC8, TAFA1, BCO1, CTD-2062A1.2, MARCKSL1, BTN3A3, FAM27B, RPL18A, LRRC70, HCG22, TUBB2B, RP11-63K6.5,
TTI2, ECEL1P3, OOSP2, RPL12P44, OR51A9P, PSMB2, BAK1P2, HMGN1P15, MRPS17P9, RP11-793L10.1, RP5-866L20.2, YBX1, CTC-436K13.4, OR10R2, RP11-160C18.4, LA16C-2F2.5, RP11-321E2.9, TRBV24OR9-2, OR4D2, BOLA3P2, HLA-DRB9, RP11-421B23.2, RP11-576N17.2, TRBV23OR9-2, PLCH1,
RP11-402P6.2, DUX4L4, PASD1, RP11-467I20.4, CDY22P, RP11-464I4.1, HMGB3P12, RP11-349G13.2, OR8Q1P, PHKBP2, SRP14, OR11H1, RP1-50A13.1, PLEKHG1, DEFB4B, AC013403.13, CYCSP20, AIMP1P2, OR7K1P, RP11-123G9.1, BPIFB3, HLA-Z, NUP62CL, MTCO2P9, KIR3DP1,
RP6-29D12.2, SMCO1, OR4U1P, RP11-395I6.1, BORCS8P1, MTCYBP20, OR4K17, RP11-769N21.2, POLR3KP2, BPIFB6, AC073387.2, RP11-18O11.2, KRTAP13-3, RP11-448N11.1, SLC25A1P1, OR5T2, IGKV6D-21, CSTP2, OR9I1, SPRR2B, RP11-507A3.1, RP11-712C7.2, PRAMEF32P, AC010967.1, RPL23AP76,
OR10A7, OR4B1, CRIP1P3, OR4C49P, LOC401913, RP11-692E14.1, RP11-143H17.1, RP11-26H16.4, SUMO2, TRBV22-1, RP1-276J11.3, MTND6P1, DEFB133, OR4A3P, MTCO1P20, RPS27P18, OR4F14P, UGT1A2P, RP11-747I9.1, LARP7P3, LILRP1, EIF4EBP2P1, SLC9B1P1, MRPS35P2, RP11-762N20.1,
GRAMD4P6, KLF3P2, IGLVIV-66-1, OR4A41P, IGHV3-16, RP11-143N13.4, TRDJ3, BMP15, MTCO3P1, KRTAP4-6, GRPEL2P3, KRTAP4-4, RP11-20B24.3, PDCL2P1, OR10U1P, BTBD7P2, RP11-407N17.2, MTND5P34, AP000403.3, TRAPPC2P9, AC062016.3, TRAV34, RP11-266I3.9, RP11-60C6.6, RP11-215C7.3,
OR10G4, OR2G3, RP1-127L4.10, RAB28P1, IGHV1OR21-1, CLUHP2, RP11-324E6.4, RP11-81H14.4, ANKRD54P1, FAM166AP2, OR4Q2, OR4R2P, XTBD1P3, ASCL3, DUSP21, RP11-231C14.5, DUX4L31, RP11-496I2.7, TRBV17, RP5-824H1.1, OR1M1, AC006366.3, HMGN1P6, SNRPFP4, OR51A2,
TRBV5-5, RP11-449D8.3, AC005042.3, OPN1MW, RP11-349F21.1, SLC2AXP1, OR4K4P, CTC-233O10.1, OR5G1P, OR4F1P, OR4S1, OR6Y1, RP11-719C20.1, WBP1LP5, AC006390.4, OR4C46, SMR3A, KRTAP26-1, TSPY6P, OR6C1, RP11-618I10.3, RP11-643N23.1, XXBAC-BPG299F13.15, KRTAP3-3, AC006133.7,
RP11-241N4.2, CTD-2351A8.1, TRBV22OR9-2, OR5M10, RP11-944L7.6, OR5G4P, RP11-813B8.1, TAAR2, RP11-505K1.1, LCE2D, RPS28P8, EEF1A1P40, OR6S1, DEFB113, SMUG1P1, CD1B, MAGEA13P, MED15P4, RP11-1081L13.5, OR4A21P, MYCN, RP11-344N17.6, IGLVIV-64, RP11-483E23.7, RP11-552J9.11,
IGFL1P2, OR5BN1P, RPL5P2, KRTAP10-9, SERPINB8P1, IGKV1D-42, RP11-294C11.8, DEFB106B, AC226150.3, RP11-510M2.8, RP11-480G3.1, AC007322.3, RPL18AP17, UBE2V1P12, OR7G3, RP11-232A1.2, OR5L2, GUCA2B, RP4-576H24.5, COX6CP5, RP11-228O6.2, OR6K2, SERPINA7P1, TRBV6-4, NIP7P1,
OR6U2P, RP11-669M2.2, AC007064.29, CTA-369K23.1, RP5-1051D14.2, OR7H2P, AC012075.1, AC171558.2, APOOP2, OR4D7P, SLC20A1P3, IGLV7-35, IGHV3OR16-8, OR8J3, BPY2, BPY2B, BPY2C, ARAFP3, IGKV1D-35, S100A7P3, RP11-97I14.1, SLC25A1P2, IGKV1D-37, AC009969.1, IGHV3OR16-6

Transcription factor: HELT (helt bHLH transcription factor)
